autosomal dominant intellectual developmental disorder 61
Rattus norvegicus, Rat Genome Database disease ontology annotations

An autosomal dominant intellectual developmental disorder characterized by global developmental delay apparent in infancy with mildly impaired intellectual development, expressive speech delay, and behavioral abnormalities, including autism spectrum disorder and attention deficit-hyperactivity disorder (ADHD) that has material basis in heterozygous mutation in the MED13 gene on chromosome 17q23.

Identifier: DOID:0061034
Synonyms: autosomal dominant mental retardation 61; intellectual developmental disorder 61; MRD61
Parent terms: is a autosomal dominant intellectual developmental disorder
Evidence codes: ISO sequence orthology

Genes annotated directly (3):
- Dzip1 (DAZ interacting zinc finger protein 1): ISO from ClinVar PMID:25741868
- Med13 (mediator complex subunit 13): ISO from OMIM; ISO from ClinVar PMID:25741868
- Wdr1 (WD repeat domain 1): ISO from ClinVar
